Organism: Homo sapiens
Source: Gene Ontology annotations
Aspect: biological process
Evidence codes: IEA electronic annotation; ISS sequence or structural similarity

Genes annotated directly (2):
- ILDR1 (immunoglobulin like domain containing receptor 1): involved in, ISS; IEA
- LSR (lipolysis stimulated lipoprotein receptor): involved in, ISS

GO term: protein localization to tricellular tight junction
A process in which a protein is transported to, or maintained in, a location within a tricellular tight junction.
Identifier: GO:0061833
Parent terms: is a protein localization to cell-cell junction
